# Mixed Cellularity Hodgkin Lymphoma

Organism: Homo sapiens
Source: DisGeNET, all sources
Class: Neoplastic Process

Score 0.3 or more (13):
TNFRSF8 CSF3 GATA3 GSTP1 IFNA2 NFKBIA PTPN1 PVT1 REL CFLAR MTHFD2 UGT1A1 KLHDC8B

Score 0.1 to 0.3 (3):
- TSBP1 (testis expressed basic protein 1)
- HLA-F-AS1 (HLA-F antisense RNA 1)
- TSBP1-AS1 (TSBP1 and BTNL2 antisense RNA 1)

Score below 0.1, mostly text-mined (3):
- HLA-DPB1 (major histocompatibility complex, class II, DP beta 1)
- HLA-DRB1 (major histocompatibility complex, class II, DR beta 1)
- SLC35B2 (solute carrier family 35 member B2)

UMLS: C0152266
